miR-483-3p.2 (seed CACUCCU)
Homo sapiens, TargetScanHuman 8.0

Members: hsa-miR-483-3p.2 UCACUCCUCUCCUCCCGUCUU

Method: default predictions from seed matches in 3' UTRs; a lower score predicts stronger repression

Cumulative weighted context++ score -0.4 or lower (11):
ASH2L GUCY1B1 IGF1 LCMT2 NFATC2IP RPE SURF4 TINF2 ZBTB26 ZBTB7B ZNF740

Score from -0.4 to -0.2 (36):
- CNOT7 (CCR4-NOT transcription complex subunit 7)
- CCNT1 (cyclin T1)
- WDR44 (WD repeat domain 44)
- LUC7L (LUC7 like)
- TSPOAP1 (TSPO associated protein 1)
- ANKRD13A (ankyrin repeat domain 13A)
- DCTN3 (dynactin subunit 3)
- PEX19 (peroxisomal biogenesis factor 19)
- FTCD (formimidoyltransferase cyclodeaminase)
- SOX3 (SRY-box transcription factor 3)
- HNRNPA0 (heterogeneous nuclear ribonucleoprotein A0)
- HOMER1 (homer scaffold protein 1)
- TIMELESS (timeless circadian regulator)
- IPO7 (importin 7)
- ZDHHC5 (zDHHC palmitoyltransferase 5)
- NAALADL2 (N-acetylated alpha-linked acidic dipeptidase like 2)
- ACBD5 (acyl-CoA binding domain containing 5)
- TTC13 (tetratricopeptide repeat domain 13)
- TEAD2 (TEA domain transcription factor 2)
- CREBL2 (cAMP responsive element binding protein like 2)
- SH2D5 (SH2 domain containing 5)
- TSPYL4 (TSPY like 4)
- DIXDC1 (DIX domain containing 1)
- MFN1 (mitofusin 1)
- CNOT6L (CCR4-NOT transcription complex subunit 6 like)
- GANAB (glucosidase II alpha subunit)
- CAMK2N2 (calcium/calmodulin dependent protein kinase II inhibitor 2)
- HELLS (helicase, lymphoid specific)
- MAPKAPK2 (MAPK activated protein kinase 2)
- NEK9 (NIMA related kinase 9)
- U2AF2 (U2 small nuclear RNA auxiliary factor 2)
- PIWIL1 (piwi like RNA-mediated gene silencing 1)
- H3-3B (H3.3 histone B)
- ZBTB38 (zinc finger and BTB domain containing 38)
- VEZF1 (vascular endothelial zinc finger 1)
- INO80 (INO80 complex ATPase subunit)

Score weaker than -0.2, or not scored (125):
ABHD14B, ACER3, ADGRL2, AFF1, AHR, AHSA2P, AIFM1, AMN, ANKFY1, ATP2C1, ATP8A2, B4GALT5, BAG1, BAHD1, BAZ2B, BMP8A, BMP8B, CALCOCO1, CAMK2G, CANX, CDH4, CEP85, CLSTN2, COLQ, DCAF12,
DCT, DDX6, ENTPD1, EPHA10, ERBB4, EXOC7, FADS6, FAM117B, FAT2, FMNL3, FOSL2, FRS2, G6PC3, GABBR1, GAN, GDNF, GINM1, GLP2R, HHIP, HIC2, HIPK2, HIVEP2, HYCC2, IP6K1, KIF21B,
KLF7, KPNA4, KPNB1, KSR1, LEPROTL1, MAP2K6, MAP3K9, MDM4, MED1, MFAP3L, MITF, MLLT6, MRS2, MXD4, MYH9, MYO1C, NDOR1, NEURL1B, NKIRAS2, NMUR1, NPLOC4, NR6A1, NRG2, NUDT13, NUDT18,
OGT, P2RY2, PALM2AKAP2, PAQR3, PDGFB, PDP2, PELI3, PGAM1, PHF20L1, PLEKHM3, PRUNE2, PSMB9, RAB10, RAB5B, RALGPS2, RAN, RCHY1, RIOK3, RNF24, RNF4, SATB1, SHC3, SHISAL1, SLC6A8, SMARCD1,
SON, SPRYD4, SRSF1, STK40, STON2, STOX2, TET3, TMEM178B, TMEM250, TNPO2, TPD52, UBN2, UQCC1, USP24, USP46, VPS4A, WDR82, XPO1, ZBTB4, ZNF226, ZNF286B, ZNF292, ZNF446, ZNFX1, ZZEF1
